gadd45
Homo sapiens, Harmonizome dataset GeneRIF Biological Term Annotations

Set type: biological term
Association: gene-biological term associations from literature-supported statements describing functions of genes
Measurement: association by literature curation

Genes (21):
AKT1, BRCA1, CCNB1, CD40, CDKN1A, FAS, FOXO3, GADD45A, GADD45B, GADD45G, GADD45GIP1, GPX1, MAPK9, NFYA, NFYB, NFYC, POU2F1, RPS6KB1, TNFRSF17, TNFSF13, TP53
